Gene list: WP_HINT1_PATHWAY
Species: Homo sapiens
Database: MSigDB 2026.2.Hs, WikiPathways
Description: HINT1 pathway
Exact source: WP5523

Members (25):
- GTF2H2 (general transcription factor IIH subunit 2)
- KARS1 (lysyl-tRNA synthetase 1)
- RUVBL2 (RuvB like AAA ATPase 2)
- NFKB1 (nuclear factor kappa B subunit 1)
- GTF2H3 (general transcription factor IIH subunit 3)
- GTF2H4 (general transcription factor IIH subunit 4)
- CCNH (cyclin H)
- MNAT1 (MNAT1 component of CDK activating kinase)
- RUVBL1 (RuvB like AAA ATPase 1)
- TCF4 (transcription factor 4)
- FOS (Fos proto-oncogene, AP-1 transcription factor subunit)
- NFATC2 (nuclear factor of activated T cells 2)
- GTF2H1 (general transcription factor IIH subunit 1)
- GTF2H2C (GTF2H2 family member C)
- HINT1 (histidine triad nucleotide binding protein 1)
- JUN (Jun proto-oncogene, AP-1 transcription factor subunit)
- ERCC3 (ERCC excision repair 3, TFIIH core complex helicase subunit)
- ERCC2 (ERCC excision repair 2, TFIIH core complex helicase subunit)
- MITF (melanocyte inducing transcription factor)
- CDK7 (cyclin dependent kinase 7)
- USF2 (upstream transcription factor 2, c-fos interacting)
- MAPK9 (mitogen-activated protein kinase 9)
- GTF2H5 (general transcription factor IIH subunit 5)
- CTNNB1 (catenin beta 1)
- SH3RF1 (SH3 domain containing ring finger 1)
